# coronin-1A deficiency

Organism: Homo sapiens
Source: Alliance of Genome Resources disease annotations
Evidence codes: IAGP association of genotype and phenotype

A severe combined immunodeficiency that is an actin regulator when mutated results in SCID through inhibition of thymic egress of mature thymocytes into peripheral lymphoid organs.

Associated genes (1):
- CORO1A (coronin 1A): implicated, IAGP

Identifier: DOID:0060019
Synonyms: CORO1A-RELATED CONDITION; IMD8; immunodeficiency 8; immunodeficiency-8 with lymphoproliferation; SEVERE COMBINED IMMUNODEFICIENCY DUE TO CORO1A DEFICIENCY
Parent terms: is a severe combined immunodeficiency
